Set: stk38
Organism: Homo sapiens
Source: Harmonizome dataset GeneRIF Biological Term Annotations
Set type: biological term
Association: gene-biological term associations from literature-supported statements describing functions of genes
Measurement: association by literature curation
serine/threonine kinase 38. This gene encodes a member of the AGC serine/threonine kinase family of proteins. The kinase activity of this protein is regulated by autophosphorylation and phosphorylation by other upstream kinases. This protein has been shown to function in the cell cycle and apoptosis. This protein has also been found to regulate the protein stability and transcriptional activity of the MYC oncogene. Alternative splicing results in multiple transcript variants. [provided by RefSeq, Feb 2015] (NCBI Entrez Gene Database, 11329)

Genes (3):
GSK3B, MYC, STK38
